KRT73 (Homo sapiens): relations recorded in MSigDB transcription factor motif sets

KRT73 has its expression controlled by CBFA2T2; CBFA2T3; GATA1; HOXA4; RUNX1; STAT4; STAT5A; VSX1.